Organism: Mus musculus
Source: CellMarker 2.0
Tissue: Undefined
Condition: normal

Marker genes (69):
- Il7r (interleukin 7 receptor): reported as CD127; company (PMID )
- Plac8 (placenta-specific 8): experiment (PMID 31754020)
- Cd74 (CD74 antigen (invariant polypeptide of major histocompatibility complex, class II antigen-associated)): experiment (PMID 33900375)
- Cd79a (CD79A antigen (immunoglobulin-associated alpha)): review (PMID 32746932)
- CD185: company (PMID )
- CD319: company (PMID )
- Cd38 (CD38 antigen): company (PMID )
- Cd19 (CD19 antigen): experiment (PMID 31751331)
- Ms4a1 (membrane-spanning 4-domains, subfamily A, member 1): company (PMID ); experiment (PMID 32616847)
- Cd9 (CD9 antigen): company (PMID )
- Cd69 (CD69 antigen): company (PMID )
- CD45RO: company (PMID )
- Igkv14-126 (immunoglobulin kappa variable 14-126): reported as IgM; company (PMID )
- Bst2 (bone marrow stromal cell antigen 2): reported as CD317; company (PMID )
- Entpd1 (ectonucleoside triphosphate diphosphohydrolase 1): company (PMID )
- Lyz2 (lysozyme 2): experiment (PMID 33900375)
- Cd86 (CD86 antigen): company (PMID )
- IL-1R2: company (PMID )
- Ifngr1 (interferon gamma receptor 1): reported as CD119; company (PMID )
- STB1: experiment (PMID 2105852)
- CD273: company (PMID )
- BP-1: company (PMID )
- Cd34 (CD34 antigen): company (PMID )
- Cd72 (CD72 antigen): experiment (PMID 31754020)
- Cd84 (CD84 antigen): company (PMID )
- Ptprc (protein tyrosine phosphatase receptor type C): company (PMID )
- Fcer1g (Fc receptor, IgE, high affinity I, gamma polypeptide): reported as CD23; company (PMID )
- Ighd (immunoglobulin heavy constant delta): reported as IgD; company (PMID )
- Itgam (integrin alpha M): company (PMID )
- Bcr (BCR activator of RhoGEF and GTPase): company (PMID )
- Fcgr2b (Fc receptor, IgG, low affinity IIb): reported as CD32; company (PMID )
- Cd320 (CD320 antigen): company (PMID )
- Cd1d1 (CD1d1 antigen): company (PMID )
- Flt3 (FMS-like tyrosine kinase 3): company (PMID )
- Cd80 (CD80 antigen): company (PMID )
- Nt5e (5' nucleotidase, ecto): reported as CD73; company (PMID )
- Cd81 (CD81 antigen): company (PMID )
- Cd40 (CD40 antigen): company (PMID )
- Spn (sialophorin): company (PMID )
- Scarb1 (scavenger receptor class B, member 1): reported as CD36; company (PMID )
- Cd22 (CD22 antigen): company (PMID )
- Cxcr4 (C-X-C motif chemokine receptor 4): reported as CD184; company (PMID )
- Ly6a (lymphocyte antigen 6 family member A): reported as Sca-1; company (PMID )
- Cr2 (complement receptor 2): reported as CD21, CD35; company (PMID )
- CD357: company (PMID )
- CD45RA: company (PMID )
- Sdc1 (syndecan 1): reported as CD138; company (PMID )
- Pecam1 (platelet/endothelial cell adhesion molecule 1): company (PMID )
- Pax5 (paired box 5): review (PMID 35017482)
- Cd44 (CD44 antigen): company (PMID )
- MHC Class II: company (PMID )
- Il1r1 (interleukin 1 receptor, type I): reported as IL-1R1; company (PMID )
- Ackr2 (atypical chemokine receptor 2): reported as CCR10; company (PMID )
- Cd24a (CD24a antigen): experiment (PMID 31754020)
- Kit (Kit proto-oncogene receptor tyrosine kinase): reported as CD117; company (PMID )
- Pre-BCR: company (PMID )
- Cd83 (CD83 antigen): review (PMID 32362900)
- Il2rb (interleukin 2 receptor, beta chain): reported as CD122; company (PMID )
- Il2ra (interleukin 2 receptor, alpha chain): reported as CD25; company (PMID )
- Cd180 (CD180 antigen): company (PMID )
- Fcgr3 (Fc receptor, IgG, low affinity III): reported as CD16; company (PMID )
- Cd93 (CD93 antigen): company (PMID )
- Sell (selectin, lymphocyte): reported as CD62L; company (PMID )
- Itga2 (integrin alpha 2): company (PMID )
- Il6ra (interleukin 6 receptor, alpha): reported as CD126; company (PMID )
- Mme (membrane metallo endopeptidase): reported as CD10; company (PMID )
- CD252: company (PMID )
- Cd27 (CD27 antigen): company (PMID )
- Cd5 (CD5 antigen): company (PMID )

Cell type: B cell, Undefined
Cell Ontology: CL:0000236
Papers: STB1, a mouse lymphocyte marker found on T cell and B cell subpopulations. Cellular immunology 1990 (PMID 2105852) | Surface antigen expression and immunoglobulin gene rearrangement during mouse pre-B cell development. Immunological reviews 1982 (PMID 6984001) | Single-cell transcriptomics of the naked mole-rat reveals unexpected features of mammalian immunity. PLoS biology 2019 (PMID 31751331) | Murine single-cell RNA-seq reveals cell-identity- and tissue-specific trajectories of aging. Genome research 2019 (PMID 31754020) | The CD83 Molecule - An Important Immune Checkpoint. Frontiers in immunology 2020 (PMID 32362900) | Fewer tumour-specific PD-1 + CD8 + TILs in high-risk Infiltrating HPV - HNSCC. British journal of cancer 2020 (PMID 32616847) | Knowledge-primed neural networks enable biologically interpretable deep learning on single-cell sequencing data. Genome biology 2020 (PMID 32746932) | STARTRAC analyses of scRNAseq data from tumor models reveal T cell dynamics and therapeutic targets. The Journal of experimental medicine 2021 (PMID 33900375)
